Guillouet-Gordon syndrome
Rattus norvegicus, Alliance of Genome Resources disease annotations

A syndrome characterized by intellectual disability, speech delay, and/or motor delay of variable severity associated with variable combinations of craniofacial defects, anomalies of the extremities, and heart defects that has material basis in homozygous or compound heterozygous mutation in the MED16 gene on chromosome 19p13.

Identifier: DOID:0070794
Synonyms: GGNS
Parent terms: is a autosomal recessive disease; is a intellectual disability; is a syndrome; is a Language Development Disorders; is a Motor Disorders
Evidence codes: IEA electronic annotation

Associated genes (1):
- Med16 (mediator complex subunit 16): implicated via orthology, IEA based on MED16 (Hsa)
